Disease: acheiropody
Species: Homo sapiens
Database: GenCC gene-disease validity submissions
Identifier: MONDO:0008700

Genes (1):
- LMBR1 (limb development membrane protein 1): strong (autosomal recessive, Labcorp Genetics (formerly Invitae)) PMID:11090342 PMID:11606546; supportive (autosomal recessive, Orphanet) PMID:11090342; strong (autosomal recessive, PanelApp Australia)
